Gene set: Pollen coat
Species: Homo sapiens
Database: Enrichr library Jensen COMPARTMENTS
Set type: proteins located in a subcellular compartment
Resource: http://compartments.jensenlab.org/

Genes (29):
CYB5A, NDUFAB1, CES1, ATG7, CPB1, ACSL4, RAB7A, DNAAF10, COASY, ITGA2, SNORA13, CPB2, GP2, TNFRSF10B, CES5A, SERPINA3, CCZ1B, C4BPA, SPARC, ESF1, CCZ1, AGPS, SIGLEC12, IGFBP2, ACSL1,
SAE1, SIL1, SLC7A1, CA8
